Organism: Homo sapiens
Source: Harmonizome dataset JASPAR Predicted Transcription Factor Targets (part 1 of 2)
Set type: transcription factor
Association: target gene-transcription factor associations predicted using known transcription factor binding site motifs
Measurement: association by computational motif search

Genes (3764):
SPCS2 TREM1 CDK11B MGAT4B MUC1 SEZ6L SEC14L1 CFAP46 IFT27 ERICH4 EXD3 ACLY CARNS1 CCN4 B3GAT2 ZNFX1 CRK KCNN3 RALGDS EIF3F FZD9 TMEM233 BOD1L1 AMER2 APOA5
OTUD4 FAM219A CYP4F12 P3H2 ADPRS CYREN ARRDC1 SAXO5 LIN28A EIF2B4 MGARP ZZZ3 GLRX5 LRP2 CFAP96 BRD2 TTC12 FHIT C1QC RENBP KLF17 HOXB7 MAPT BRD4 GAGE12I
IL3RA ACTL7B ZSCAN30 KLHL42 CNKSR3 STRBP PRR5 TAB1 NRBP1 KCNJ11 SACK1A SPRED3 FFAR1 ALLC EMID1 G0S2 AAK1 ZBTB11 PTGDR2 MAPK9 SLC7A2 TRIM59 SCO2 MRM1 SLC35F6
GLYCTK MTA1 HNRNPDL BRME1 GALK1 ENTPD3 CCL14 SELENBP1 DGKA B4GALT1 IL17RE WDSUB1 XKR9 RPP38 PFN1 SPATA32 BLVRA LINC02908 ZNF580 PCDH15 CDK5RAP2 AP3D1 SYNCRIP LAMP1 TSC2
ASS1 SHE TCF7 C22orf23 PAGE4 IRF9 CPXCR1 ITPRID1 PAGE2B FHAD1 SMG5 CGAS YJU2B NDUFA11 DOCK9 IL17C UROC1 KIFBP TNNT2 PIWIL3 DNASE1 NT5M HOXD1 ARID3A SDC1
GPR119 MFN1 CARMIL1 SCN2B SMIM19 LYPLA1 SLC22A1 MYG1 IGFBP4 RORC BCS1L NSUN5 CORO2A ATP7A DBF4B FAM209A GBP3 PIP4K2C OLFM1 PSG3 INTS5 TMEM45B RHOD AGER PCP4L1
SIGLEC14 MEF2C UBA52 GCG TEF NTAN1 P2RY11 EFCAB12 PI16 EFNA1 GLI2 SRMS DEPP1 ADPRHL1 KRT9 TIMM8B BTBD7 TLE5 SGCA MYCT1 DPH2 IFT38 GLA GTF3C4 RGS10
FBF1 WDR90 RGS6 TRIM27 CDK11A EVPLL JAK1 CALR ACP1 TMEM185A SERPINB1 COL4A6 TMED1 ACADM KCNT1 ASAH2B EIF4E ROPN1L SLC22A20P SLC22A2 TMEM81 PODXL NSG2 RASGRP1 PARVB
ZNF253 TBCB SNAP29 SSTR3 IFT88 GPRC5B JRK PTPRD TNFSF12-TNFSF13 SLC30A7 PRR7 GAL3ST1 CD164 USP33 ARHGDIA GRAMD2B NMRK2 PPP3CB NFE2 CDRT15L2 RNF181 SPDYE4 CACNB2 GUCA2B DDX19A
SLC12A7 FBXL6 WDR36 STEEP1 GPR155 TRIM37 GLMN SSH3 CHP1 CNGA2 B3GNT9 EGLN2 EPN3 MRPS6 NR0B2 CDC34 TNFRSF17 SLC45A2 BAG1 LGALS9C IL16 COBL CSTF1 RFC1 WFDC9
IFT57 PSG8 ANKRD33 LONRF1 CHAC2 SPTBN2 SURF1 SLC8A2 CACNA1H PKP1 NXF5 CDH15 RHOBTB2 BEX3 APOBR CFAP47 C1QTNF1 TNFSF8 TSPAN9 HELZ2 NAPA ZPLD1 LARP6 DSTN PCBP1
PSMB2 TYSND1 NCAPG2 RADIL ZNF718 SNX30 RCBTB1 HGC6.3 ZNF843 CD3G SYMPK PFDN6 RB1 OLAH RAB36 CYB561 CUX2 GGN ZNF562 DOP1B TENT5B ZBTB35 RETNLB ELAVL3 TRANK1
CC2D1A CABLES1 MADD ACHE NXNL1 HYPK KAT5 TACC1 IER5L ZBTB40 YARS2 IL10RB ZBED1 RSU1 OSGEP PCID2 DAG1 RARS2 HEYL SH3GLB2 MATN1 PNMA3 MRPL36 ZNF148 TRPC3
TAS2R43 COA7 AFF3 VCAM1 DDAH2 ENDOD1 CYP4F3 FCGBP HSFX2 STAT6 LINGO3 ODAPH DPRX SPTLC2 SPRR1A CLPS PDLIM2 BAIAP3 BLMH RAD17 NRG2 PRDM2 ZNF133 PGA5 CYBA
GDI2 TSPYL1 ETS2 KCNK4 HSPE1 TMEM266 NECTIN2 ERI3 NOCT INTS13 MAP1LC3A JMY RIPOR2 CNPPD1 MAP3K21 THOP1 ZNF771 RP1L1 SLC6A20 SLPI HOMER2 COMMD7 GAGE1 ORM1 TMEM192
LINC03124 GGT1 TMCC1 AHCYL2 POU2F2 COL20A1 PIP4P1 MMS19 TGFB1 NREP ZNF264 TAF1D NFATC4 VXN TADA1 GJB7 TPSD1 RITA1 RNF169 PKLR SPAG17 ALG1L2 SLAMF1 SYT1 BBC3
RETREG2 GUCY1A1 PSG2 SERPINB9 EEF2K TREH SLC5A3 LYPD6B MAS1 OR5B12 ZNF584 LRRC56 IGF2R ZNF595 MYO10 FHIP2B BTC TMEM86B TPTE2 ITGA6 IPCEF1 RPS6KB1 LY96 ATP6V1A SLC39A14
APOC2 ATG9B ATP2A2 MYH6 GALR3 PBRM1 KHSRP GAL3ST3 NVL SAMD10 B3GNT3 TGFBR3 KIR3DL2 TSEN15 ZNF713 ZNF324 MNX1 PNPLA4 SH2D3C SCGB3A2 RNASEK CROCC SCAI TBC1D26 ARL3
AIFM3 DCX EFR3B ZFTRAF1 COQ8B HMGN2 KRT32 BMERB1 C16orf54 AHRR TRPV4 ZSCAN2 CLPB CAMKK2 TBC1D3H CLN6 IGFALS TRIOBP NR2E3 HES1 TIMM50 TOM1L2 SNX6 TNFRSF6B NR2F2
ANKRD23 UBL3 FLNB TNFRSF1B PCOTH TMC8 ZBTB18 NMNAT2 CLSTN3 ACOT6 PRR23C AZU1 NSUN3 VN1R10P LGALS9B STAU1 PSG5 RBMY1B FAM3C SRSF8 CPS1 TPD52 SPNS3 TNXB SCIMP
NANP UPP2 MAB21L3 MTRNR2L4 ACCS DPYSL4 TM6SF1 BNIP3L KNDC1 CACNG3 EPHA1 TEX29 VPS35L SENP3 RSPO4 CABP7 TRAF3IP2 TYMP PLD6 PIK3IP1 MSLN ARL10 ZNF789 EEFSEC ARMCX1
TTC17 PNLIPRP1 ZBTB5 C10orf53 LAMA5 MYRF ALPP HSD11B1L CLEC12B CLIC3 PIK3R5 SCN2A IL2RB CHD8 TTYH3 TXLNG ARRB2 SLC2A5 CLTC STK17B BRCA1 SERPINA1 TIPE2 STRN4 POTEC
TERT TLE4 DHX40 RASD2 MASP2 SNRPF CKMT2 MRPL37 ARNT2 CHMP6 SCN8A HMGB2 CDON RNF128 OSGIN1 ZDHHC1 RHOXF2B BHLHE41 BCL2L12 PICALM CBX4 TMC6 ZNF213 ANGPT1 OR10H2
FTCD H4C13 DNAJB9 OTOF EGLN1 SMPDL3B CLN5 OPCML ATOSA TXNRD1 FAM186A HERC1 PDZD8 GTF2IRD1 GARIN5A C1RL PRTN3 SERPINC1 EXOSC6 PSORS1C2 SPATA46 SCNN1A WDR81 TSGA10IP FAM120C
MZB1 RPP40 CUX1 NUP98 PLEKHA4 BACH1 ATOX1 STC2 ATP5F1A DUS4L STK40 RAP1GAP2 NXPH4 GPN1 SDF4 LNX2 PRNP NANS PIAS1 CNPY2 ACOT4 ST3GAL1 ITIH2 PTPRN HHLA2
NUP210 P4HTM BACH2 ZNF337 KIDINS220 GALNT15 AFG1L GRM7 TRIM69 HTR3D MIOX DEPDC1 DNAAF19 FASN TNFRSF14 CCDC32 CYP27C1 MYO16 ASB6 ORC4 TBX1 ZNF37A PHETA1 SHPK TGIF1
FAM180B ZNF800 BTBD16 ALG3 VCX2 ADGRG3 ATF7IP2 UPF2 TAF11 THAP5 VAC14 TMEM217 MOCOS PHOSPHO2 SEMA3E DYNC2I1 ARSB KAT2B FBXL15 IMPA2 CIMAP1D GCFC2 AKNA USP36 HSD17B8
PCSK6 ZCCHC13 ZBTB22 ELOVL5 RNF186 C6orf136 MYH2 APC LY86 LRFN4 DLK1 SUN1 AHCY ARF6 CBY3 SLC39A8 JPH1 ZCCHC17 SLC5A11 KRABD2 IL12RB1 NCOA6 CTSG PTTG1 SGMS1
EIF2AK2 ECI2 ATAD3C ASCL2 PI4K2B ERCC2 C5orf47 ALKAL2 SUPT6H MPDU1 CDK4 NR1D2 RAP2B PRKD2 GPSM3 ARHGEF19 TXNRD3 CCDC169 EXTL2 SDCBP2 GTF2E2 RRBP1 MAK EIF4A3 UBE2V2
VWC2L TNPO1 IFITM1 TBC1D15 FAM3B SCAND1 TPP2 MTSS1 EEF2 C8orf74 GFI1 CGB1 RUNDC3A STARD10 SMTN MTHFSD PSMD5 RGS11 FRMD5 THAP3 ATP2A1 DNPH1 ARHGEF5 FBXO17 UBAP2L
ABCG1 FOXN1 ANGPTL2 BPIFA2 H1-8 LPAR2 TNKS DLEC1 TEAD3 NDUFS6 MOCS2 PHYKPL GUCA1B SUPV3L1 NPLOC4 FAM3A CDC14A PROK2 POLR3H DGUOK DENND6B COMMD8 TMEM186 EPS15L1 DCPH1
RABL3 SNAI1 TXNDC17 NOXA1 ERICH1 TTC39B GPR35 COPZ1 CHD6 SNTB1 DRAP1 EFTUD2 KRT13 ATP6V1F HLA-DPA1 CHCT1 NEURL1 XAGE3 ZNF837 GMPS SLC49A4 LY6H HGH1 CCDC43 PSMD1
CAPZB UNC119 CCND3 PPM1L AKAP14 CDV3 MAD2L1BP IL1R2 MPG DPH3P1 IVD DCAF11 FN3K PNMA5 ZWILCH TACC2 IKBKG PFN2 SLC36A1 WASHC2A PXN SAV1 TSPY3 HSFX1 UBE2D4
KRTAP5-1 LUM BAX ELOB PDE7A HSF2BP ANKRD20A3P ARHGAP17 ZC3H18 ALDH3A1 SPTLC3 SLC35A2 OTUB1 GNMT IL2RA SHC1 CTRB1 MRPL14 ICAM5 SEC24C NIPAL2 CYP3A7 OVCA2 DUSP21 CUZD1
OSBPL7 ZNF106 OCEL1 MED25 GIMAP1 NINJ1 SIGLEC11 PEX39 NOPCHAP1 FAAP20 CIPC PGA3 MYL5 COQ4 SFMBT1 EPHA5 EMSY NCALD DHRS2 ZFHX2 CYTH3 LRRC66 LRRC20 GSPT1 YTHDF1
SLC39A2 ARPIN SPEN LRRC59 RABGGTA KCNQ2 SPRR1B ARAP1 SLC26A10P ZDHHC21 SLC27A2 RABAC1 TOMM7 ALDH3B1 A2ML1 POLR1D AKNAD1 MPIG6B GALNT8 CLDN9 HAPSTR1 IPO5 MEN1 TUBA4A TAF1L
DSC1 CHRDL1 YIF1A ASPHD1 SPRYD4 DYNC1LI1 TEKT2 CUTA ACSM2A TMEM25 SRI ABHD14A ASCC1 UCHL5 NHS ZNF417 NUS1 NOD2 PPP2R3A SYT9 TEP1 NLRP2 AP1S3 SLC16A3 ATXN7L1
TMEM147 GRK1 SLC30A1 SYNRG NAT9 NHLH2 PGAP6 SPATA17 ZC3H8 LINC02903 ERO1B ZNF587 PRIM2 WASHC3 GUK1 CYP27A1 SHISA3 SNRPN EIF5A2 NINJ2 ATP8B3 IFI44 RNH1 ECE1 RTP3
CCDC106 CHST10 PRDM10 DHFR2 MGAT5B ADAM2 CA9 S100A7A RYR1 GINS2 DALRD3 FSAF1 CCAR1 FHL1 CLEC4C IDNK PNPLA3 SRD5A3 MAFF TEX101 DNAJC27 GYG2 LRRC55 H2AZ1 USP16
ZBTB26 CREB3L3 PODNL1 COL18A1 HDC ENG ARMCX3 SMIM11 ZGLP1 AMIGO3 DGKI GATA2 C18orf63 GOLGA3 ZNF559 MXD1 SCGB2B2 INKA2 MICOS13 TMEM200C INSL3 ALPL ASB1 SAE1 GSDMD
GATD1 HSPH1 NTHL1 NME5 DOCK1 PYCR1 DRC4 SHARPIN SLC13A3 POFUT1 EIF5A SCAND3 MYBL2 TBC1D28 HOXC13 TCEAL8 NAT10 MPP3 THSD1 IGFBP6 PLA2G3 UBQLN3 DEFB106B FLRT1 SGPP1
ECE2 KRTAP9-8 GP1BA ACOT7 ZNF432 CPNE8 HOMER1 SSPN CCND2 H3-5 AADAT COL26A1 RIC8B KLHL25 DRC10 HDAC4 CRYAA SLC25A34 WDR62 KALRN CATSPERE COL16A1 SEMA4G FOXF2 CCL16
MTDH ATP5MG PASD1 PDCD7 TSSK3 H4C16 CIART ALOX15 RBM15B SEC61B LRRC25 AGL RHOV RAD51B EDEM3 ZNF516 CLSTN1 CREM RGS12 RCC1 MTUS2 ADGRG1 MCM8 PRRC1 SPOCK3
SLITRK2 ATP6V1H KCNJ2 GJD4 FGF18 LTO1 TRAPPC6A GARIN6 SGO1 TTC5 SLC6A2 TIGD4 THSD4 PCDH11X PWP1 C1orf216 PLXNB3 EPOP TJP2 JMJD7 STX18 H2AC19 TXNDC12 CPLX3 NME2
SLC41A1 TULP1 TMEM51 TFAP4 FAM86C1P RTP4 MAP7D2 AEBP1 POLB ZFP3 KRTAP9-4 HLA-DRB3 BNC1 RANBP10 PALD1 RUFY4 APLP2 GAREM2 TRPT1 MARVELD3 RASAL3 COL9A1 AMY2A KRTAP9-2 FAM25C
ITGAL HTATIP2 APOL3 NLRP12 CREB5 TMX3 SMIM8 GPIHBP1 KRTAP10-2 ATP4A CACTIN HDAC7 LPIN2 COP1 SHMT2 SERF2 STAT4 WASF3 PACRGL WDR5 BMP8A TBKBP1 KICS2 C1orf198 FAF1
LHX9 ADCK1 CHID1 PCDHGA12 TMEM79 CTU2 CCIN AGFG1 NTN3 PRODH2 KLKB1 PADI1 EFEMP2 GPAT3 ATP2B3 ADAM29 BRF2 GPR108 CCL3L1 MACF1 KRT33B SYCP2 CHRNA2 NIPAL1 KCNE1
EFNA3 SNRPA PABPN1L NOS1AP PDCL3 MRPS7 POLG2 CCDC87 GLP1R RFFL UBE2Q1 DMAC2 NUPR1 ALOX12 UPB1 CLEC18B MAT2B PAPLN RPS6KB2 EIF4G3 NUMBL FGF1 ABCG4 PPP1R3D IL13
APOE KLC2 DGCR2 RNF149 CUL7 DDT GTF2H4 SNCG BTBD1 FAM184B DNASE1L2 TRPV1 NRIP3 DPP10 TRAPPC2L GGACT HNRNPF IK AQP2 PRSS1 SPOUT1 AFM LRRFIP1 CDCA4 OMA1
TBC1D19 DPCD MUC7 CAVIN2 PTPN6 TSPO2 STPG4 GNB1 CCDC178 SET ZNF296 AK1 ACTR3C LRP8 TCF20 CERS3 ZSWIM2 CHAC1 BMPR2 ACSS2 CTHRC1 SNAPC3 VPS18 HNRNPC MSN
KCNE3 GP2 MAP7D1 BCL6 DAOA MROH8 TMEM182 IQCK TNFSF11 SLC25A41 DDRGK1 MTMR7 ARL2 BAG5 SLAIN1 ADH1C DBH CMPK2 SLC46A1 LSR AGTPBP1 ATF2 USP46 ATG5 PON1
SLC25A10 CD160 PNLDC1 MELK PDIA4 MCM5 LGALS13 PARVG ZNF433 SPATA16 RBM4 RAPSN LMTK2 KAZN PCGF3 ELL3 RAB12 PTH1R BCAS3 GAS6 RASSF5 PLOD2 PSMA3 L1CAM FNDC9
DNAJB12 CCDC39 MAP4K2 CBFA2T3 PARP16 SLC25A31 ORC6 PALS1 CSNK1D ZNF814 RGS18 APH1A CCDC110 ST3GAL4 HSPB1 SEMA4D CCNA1 SNX5 ANKRD49 LINC01565 KIR2DS3 KBTBD8 CYP1A2 ITGB1 TMEM132E
CSTL1 ZNF438 GOT1L1 CHRM1 LRRC43 RAB11A DHRS4 WARS2 UBL4A SOX15 TPSAB1 FMO5 GUCY1B1 BCKDHA CIMIP1 RAX2 CFAP100 GRPEL2 HAMP PLCE1 DXO DNM1 TRMT10B DKK4 PTK6
GAGE7 SERINC3 GCH1 RNPEP HERPUD1 IL3 PPP2R2C FGFRL1 GFPT1 LRAT ATAT1 REM1 NLRC4 AK4 FNDC4 SOST NAB2 CH25H CLCNKB MYL11 NANOS1 IFIT1 GC TMEM150A RMND1
ACSF3 SSBP4 GUF1 CTAG1A MRPL53 PKDCC TIAM2 TBC1D29P PIGU IL40 MALT1 FNDC8 FBXO24 FABP3 SMCHD1 TTR CHST5 CYTH4 RGPD2 STK11 ANKRD30A MAMSTR PELP1 EXPH5 CCDC169-SOHLH2
LGALS3BP CERKL RFLNA LGALS14 THOC1 MX2 MAPK1 ZNF688 LCNL1 ZNF165 ARHGAP27 FNDC3A UVRAG ALKBH4 HTR1F WDPCP PRB4 TMEM171 ANKRD27 CYP26A1 EXOSC2 LOC391322 FBXW10 ANKDD1A IKBKE
ZCCHC10 OTUD1 TKT PFKM CABLES2 THOC2 IGFBP2 CREBRF SAR1A CERS1 DCXR STUB1 ARFGAP2 SLC39A5 DIS3L2 GAGE2E EML4 AGXT2 ZNF157 FAAP100 UCP2 TET2 TBCK ACTN2 ANKRD20A2P
SEZ6L2 FNIP1 MSH2 C1orf115 SEMA3B USP6 HMGCLL1 TRIM55 SLC22A23 AGXT PGGHG CCR8 PSG9 PILRA SPNS1 HCFC1R1 FGFR4 EPCAM LCN10 FBXO33 IL11RA IGSF21 MAFG CTTN ZC3H7B
HCN2 ZMYND11 P2RY6 TRMT13 VARS2 CHUK DROSHA INHBE KPTN RMDN2 UNKL ME3 DNAJB11 PGPEP1 NFKBID ACTR10 NIPA2 RHBDL2 UBE2C GFRA1 GMDS NANOS2 PITPNA MXRA8 RILPL2
WDR45B NFKBIL1 PPP6R2 TMPRSS2 FOXJ1 TFDP1 EN2 NUDT1 KIR2DL1 RCAN2 MUCL1 UTRN PRPH2 BICRA SH3BP2 CALHM6 PTEN ADGRA1 NBPF11 ARMCX2 SLC16A1 TAF6L DMD HEPH PNPLA5
PTPMT1 PLEKHF2 NPC1L1 CUEDC2 MSX2 IL4 SLC4A3 ANO9 SLC38A5 DAND5 INSYN2B RTEL1 ADH1B PITX2 KLHL12 ZNF202 TLE6 URI1 SFMBT2 NUP188 CLEC11A VPS37C PTP4A3 RNF145 BNIP1
STK31 RREB1 SUN5 CNKSR2 IFNA13 CORO7 POC1B AGTRAP MAP3K7 ZFYVE1 FPR2 DENND2A ACP6 SH3PXD2B ATG4B HBQ1 MAP3K19 NDUFA6 TOGARAM2 ASIC1 CNTN6 LZIC ICAM2 BRK1 FPGS
DOC2A SGCG LYAR RNLS CGREF1 FABP5 MRPL30 AKIRIN1 NAPSA ZNF354B CCDC27 PTP4A2 JPT1 DOLPP1 ADAMTS16 GALM C17orf75 SLC51B E2F1 MRPL45 TEX14 CYP11B2 GPR137B TMTC4 APOL4
CCL8 KCNN2 HNF4G CCNL1 RHOXF2 NUBP1 MZT2B NNMT DGKH UCN2 CDC7 RAB42 BPY2 COX19 C10orf95 ACSL5 PCOLCE SLC18B1 PER2 RPA1 C1GALT1C1 OR11A1 MRPS21 ABCB6 PRKCA
BCL7B TSSK4 LINC03040 CD3E UBR5 KYAT1 DPY19L1 FAM90A1 CCT3 GNG2 ABL2 PARP10 PFN3 RBSN ZNF784 ZNF613 H2BC13 SLC6A14 BEX2 MTFR2 RANBP3 GHSR HAS3 TMEM59L OR2L13
PPM1A RASD1 PPP1R12A MGAT3 PIWIL1 LIN7B EIPR1 C6orf118 AXL ZNF280D PRRX2 LIMK1 TBC1D3 TTC21B ARG2 CYP2A13 HAP1 DDTL CATIP PDE3B ABCC2 SLC61A1 MS4A13 ZNF385B MYL2
HMGA2 AVL9 DEFB4A SARDH PLIN2 SCN4A GJC1 ELFN1 GALT TRIM72 CCDC144A TMEM11 PHTF2 HNRNPA1 ODF2L ANKUB1 SECISBP2L C22orf15 C16orf89 RBM43 MICALL1 MRPL9 NLRP10 ZNF501 SLC8A1
SNX12 ARSF SLC35A5 OR2C1 FLII SLC15A1 MAP6D1 ANKRD30B RHOH RAI1 ZBTB37 TMPRSS6 SAR1B HLA-DMA BATF3 ABCC9 ACE ATP6V0D1 DUSP12 OPLAH HERC5 P2RX1 GCGR DNAAF5 SLC75A1
LAX1 NPEPL1 NCKAP1L TBCEL PRKAG2 AGAP3 FOLR1 CYB5D1 KRTAP2-1 TARM1 TAC1 DGCR6 ALKBH5 CCDC183 DPF1 RMDN3 TMEM129 KIAA2013 NDRG1 MICU2 GAD1 TULP4 MTAP FITM1 MAPK13
NPW ZNF280A RHBDL3 BRF1 CCDC154 ATL1 SYCN PLD1 LIM2 BLOC1S5 CRHR2 DPM3 FCGR3A HTR2C FLT3LG XXYLT1 MAL2 DNASE1L1 SAMD12 MBNL1 KHDRBS2 HAO2 PNKD CD55 STAB1
CNGA3 PLA2G2F GZMM PCDH12 HLA-DRB5 LXN TRIQK BEST3 CAST AGPAT5 LRP5 ARHGAP25 NBPF15 BIN1 AXIN2 DNAJC15 DDX3Y ZNF292 VPREB1 RRP8 AQP12A DEFB106A TP73 SPACA3 GPATCH2L
SFTPC MED6 SPSB1 FABP6 BOLA2B TEX28 BORCS7 SYNJ2 ATXN3 SYCP1 PPP2R2B KAT14 PHLDA1 CDH16 AP3M1 TMUB1 ITGA2 NFE2L2 ALS2 FKBP10 BPNT1 ANXA6 SLC31A1 CENPS ITGA11
HINT1 KCNK7 MAFK MOGAT3 CDC42EP3 FSD1 ANGPTL6 NAA38 GIGYF1 SPAM1 SLC35D3 CCDC57 ADORA2A DDX42 LDLRAD4 SIRT3 TMSB4XP8 RANBP6 APOL2 UTS2 DCAF4 JOSD1 UGT1A1 PDPN RGS21
FGF21 OTP GNAT1 SRP9 NPTXR SLC28A3 NOC4L CLNS1A TEX12 NUTM2A LRRC26 LMTK1 ANKRD37 MAPKAP1 RBM47 RASSF7 MICB CGB5 LSM5 MGRN1 RNASEH1 FATE1 RRAS2 CDKN2A STK33
RAC2 ARPC5L ZSCAN16 PER1 ARL16 SURF6 KRTAP19-8 RFTN1 ATXN7 KIAA0232 ARK2C MCRIP1 GUCD1 BAK1 KRT8 FCER2 EWSR1 RAD23A LY6E SYT8 CAMK2N1 GAGE2C TLCD4 EIF4G1 GAS8-AS1

Gene list: USF2
upstream transcription factor 2, c-fos interacting. This gene encodes a member of the basic helix-loop-helix leucine zipper family, and can function as a cellular transcription factor. The encoded protein can activate transcription through pyrimidine-rich initiator (Inr) elements and E-box motifs. Two transcript variants encoding distinct isoforms have been identified for this gene. [provided by RefSeq, Jul 2008] (NCBI Entrez Gene Database, 7392)
Link: http://www.ncbi.nlm.nih.gov/gene/7392
